# amlodipine

Organism: Homo sapiens
Source: Harmonizome dataset GeneRIF Biological Term Annotations
Set type: biological term
Association: gene-biological term associations from literature-supported statements describing functions of genes
Measurement: association by literature curation

A fully substituted dialkyl 1,4-dihydropyridine-3,5-dicarboxylate derivative, which is used for the treatment of hypertension, chronic stable angina and confirmed or suspected vasospastic angina. (Chemical Entities of Biological Interest Ontology, CHEBI_2668)

Genes (8):
ADD1 CCN2 CRP CYP2B6 CYP3A4 CYP3A5 PKD1 TGFB1
